# WT1 (WT1 transcription factor)

Organism: Homo sapiens
Source: ChEA3 tissue library, osteoblast
Content: genes co-expressed with the factor in samples of this tissue

Co-expressed genes (300):
RP1-302G2.5, VGLL2, IRS4, SHD, MYOD1, AC006548.26, AC073464.11, AP000362.1, CASP1P1, CH17-60O17.1, CH17-60O17.4, CTD-2272G21.1, CTD-2526L21.2, CTD-2587H24.4, CTD-2651B20.2, DUX4L10, DUX4L11, DUX4L14, DUX4L15, ENSAP3, FAM8A3P, FGFR1OP2P1, GKN3P, HBZ, HMGB1P29,
IGHV3-79, IGLV3-29, IGLV7-46, KRTAP8-2P, MAGEB2, MGAT2P1, MRPL50P1, MTCO2P4, MYCLP2, NCOR1P3, OR8S21P, PPP1R2P5, RP11-1149M3.2, RP11-130N24.2, RP11-16F15.4, RP11-179A10.3, RP11-197B12.1, RP11-294C11.11, RP11-300I6.5, RP11-366M4.14, RP11-432M8.19, RP11-544M22.3, RP11-636N17.1, RP11-983G14.2, RP4-607J2.1,
RPP40P2, SSR1P2, TRBV12-2, TRIM43CP, UGT1A5, USP17L12, USP17L21, VDAC1P12, VN1R91P, CYP4F32P, GAGE12C, GAGE12D, LA16C-349E11.1, RP11-408E5.4, RPL7P3, IGHV3-42, PPP1R26P3, RP1-66C13.4, RP11-294C11.3, TRIM51BP, UNCX, MYF5, GATA5, TAC3, RP6-24A23.6,
OR10R3P, MEPE, PAX7, F13A1, GPR179, RAPSN, ELAVL2, MYL1, TNNI1, MYL2, RP11-320N7.1, KCNH2, CHRND, C6orf15, AC006022.4, AF238380.8, FAM166AP1, FGF4, FIGLA, IL6RP1, MS4A13, OR7E83P, RP11-230C9.1, RP5-1100H13.3, RP5-831C21.1,
SPIC, TRIM49D1, YY1P1, ACTC1, L1CAM, MYMK, ASB5, MSTN, POU4F1, NCAPGP2, MYH7, HOXB8, XAGE1A, LBX1, UTF1, HOXB6, BECN2, NPY5R, GABRA3, MYOG, NKX2-1, NGFR, SMYD1, FNDC5, ALPK3,
CDH15, BPIFA1, CIR1P2, ADGRA1, MYBPC1, BEND4, SOX8, HOXB5, OR2W3, WNT3A, PAGE2, AVPR2, NOP56P2, CHRNA1, MAGEB6, MNX1, KCNQ2, PRAME, CDX2, SBK2, EPHA7, DUSP9, CAMKV, UTS2R, PRRT4,
LHX6, SFRP5, KLHL41, TNNT2, MYL11, SGCA, ACTA1, HOXB9, MYO18B, FOXD3, NKX2-4, MMP9, CAV3, FLT4, CT45A10, RP11-775A1.2, SOX21, HS3ST5, HOXB3, CKM, RP11-723C11.2, DUSP13B, KLK8, SAGE1, GZMB,
PRR35, NRAP, FITM1, XIRP2, NNAT, SP9, MB, TNFRSF13C, HMX1, CBFA2T3, DUX4L13, GH2, IGHVII-65-1, TNNC1, NES, MAPK15, ARPP21, TCF15, AMH, MYBPH, IGFBPL1, GALNT13, GATA4, JPH1, MAGEA2,
KLHL40, MAGEA1, MYO3A, CHRNG, PAGE5, ACTB, PITX3, ELMOD1, MGAT5B, HOOK1, OLIG2, TRIM58, GATM, FXYD6, MYF6, ARHGAP4, TP73, MUSK, FGFR4, RASGRF1, VASH2, RBFOX1, NKX3-2, AC079987.2, RP13-26D14.2,
TRGV2, FAM163B, MEGF10, PRF1, RP11-551L14.8, CHRNA4, MAGEA4, EN2, BMP7, TNNT3, MPO, LRRC17, RP1-85D24.1, LAD1, SFTA3, MATK, MYCL, LTK, GABRQ, ILF3, CHRNB1, DLL1, DOK7, HAND1, LHX1,
NKAIN4, TBX20, COX6A2, QRFPR, LIN28B, SMPX, PRDM13, LYPD6, KCNJ4, GPC2, GBX1, NKX1-2, TMEM229A, FOLR1, CA2, IGKV1OR-2, HOXB4, MEIOB, VSIG2, FRMPD1, OR2T8, BHLHE23, CARD18, GRPEL2P3, IGHV7-81,
IGLC3, OR2AT2P, OR7E163P, RP11-273P3.1, RP11-63E5.1, SCGB1C1, TRDV2, NUP210P1, RP11-169D4.4, RPL23AP28, CRPP1, RP11-641A6.8, TRIM55, CTD-2318O12.1, HBB, NCAM1, RP11-415I12.2, ARHGAP40, WNK2, TIE1, COBL, VAMP8, OR4F4, PRPH, HOXB7
